Organism: Canis lupus familiaris
Source: Gene Ontology annotations
Aspect: biological process
Evidence codes: IBA biological aspect of ancestor; IEA electronic annotation; ISS sequence or structural similarity

Genes annotated directly (4):
- FYCO1 (FYVE and coiled-coil domain autophagy adaptor 1): involved in, IBA; IEA
- SMCR8 (SMCR8-C9orf72 complex subunit): involved in, IEA
- CALCOCO2 (calcium binding and coiled-coil domain 2): involved in, IBA; IEA
- ADRB2 (adrenoceptor beta 2): involved in, IEA; ISS

GO term: positive regulation of autophagosome maturation
Any process that activates or increases the frequency, rate or extent of autophagosome maturation.
Identifier: GO:1901098
Synonyms: activation of autophagosome maturation; positive regulation of autophagic vacuole fusion; positive regulation of autophagosome fusion; up regulation of autophagic vacuole fusion; up regulation of autophagic vacuole maturation; up regulation of autophagosome maturation
Parent terms: is a positive regulation of organelle organization; is a positive regulation of macroautophagy; is a positive regulation of protein-containing complex disassembly; is a regulation of autophagosome maturation
Regulates: positively regulates autophagosome maturation
